Organism: Mus musculus
Source: Gene Ontology annotations
Aspect: molecular function
Evidence codes: IEA electronic annotation; ISO sequence orthology; ISS sequence or structural similarity

Genes annotated directly (6):
- Ak4: enables, ISS; IEA; ISO
- Ak7: enables, ISO
- Ak8: enables, IEA; ISO
- Ak9: enables, ISS; ISO
- Cmpk1: enables, ISO; IEA
- Cmpk2: enables, IEA; ISO PMID:17999954

GO term: CMP kinase activity
Catalysis of the reaction: ATP + CMP = ADP + CDP.
Identifier: GO:0036430
Parent terms: is a nucleoside monophosphate kinase activity
